Organism: Macaca mulatta
Source: Gene Ontology annotations
Aspect: biological process
Evidence codes: IBA biological aspect of ancestor; IEA electronic annotation

Genes annotated directly (3):
- COG3 (component of oligomeric golgi complex 3): involved in, IBA; IEA
- COG6 (component of oligomeric golgi complex 6): involved in, IBA; IEA
- F6TW34: involved in, IBA; IEA

Genes annotated directly: involved in, IEA (4):
- COG1 (component of oligomeric golgi complex 1)
- COG2 (component of oligomeric golgi complex 2)
- COG5 (component of oligomeric golgi complex 5)
- COG7 (component of oligomeric golgi complex 7)

Genes annotated directly: involved in, IBA (4):
DOP1B, COG4, DOP1A, GOLGA5

GO term: retrograde transport, vesicle recycling within Golgi
The retrograde movement of substances within the Golgi, mediated by COP I vesicles. Cis-Golgi vesicles are constantly moving forward through the Golgi stack by cisternal progression, eventually becoming trans-Golgi vesicles. They then selectively transport membrane and luminal proteins from the trans- to the medial-Golgi while leaving others behind in the trans-Golgi cisternae; similarly, they selectively move proteins from the medial- to the cis-Golgi.
Identifier: GO:0000301
Synonyms: retrograde (vesicle recycling within Golgi) transport
Parent terms: is a intra-Golgi vesicle-mediated transport
